# congenital disorder of glycosylation type IIw

Organism: Mus musculus
Source: Alliance of Genome Resources disease annotations
Evidence codes: IEA electronic annotation

A congenital disorder of glycosylation type II that is characterized by liver dysfunction, coagulation deficiencies, and profound abnormalities in N-glycosylation of serum specific proteins and that has material basis in heterozygous mutation in the G6PT1 gene (SLC37A4), which encodes glucose-6-phosphate translocase, on chromosome 11q23.

Associated genes (1):
- Slc37a4 (solute carrier family 37 (glucose-6-phosphate transporter), member 4): implicated via orthology, IEA based on SLC37A4 (Hsa)

Identifier: DOID:0051051
Synonyms: CDG2W
Parent terms: is a congenital disorder of glycosylation type II; is a autosomal dominant disease
